# CP6

Organism: Caenorhabditis elegans
Source: WormBase anatomy annotations

Male specific motor neuron in ventral cord

Genes expressed here (4):
- bas-1 (Aromatic-L-amino-acid decarboxylase): WBPaper00024422
- srj-21 (Serpentine Receptor, class J): WBPaper00053510
- srj-22 (Serpentine Receptor, class J): WBPaper00053510
- tph-1 (Biopterin-dependent aromatic amino acid hydroxylase family profile domain-containing protein): WBPaper00060815

Identifier: WBbt:0004891
Parent terms: is a CP neuron; is a serotonergic neuron
